Disease: congenital nonspherocytic hemolytic anemia 3
Species: Xenopus laevis
Database: Alliance of Genome Resources disease annotations
Description: A congenital nonspherocytic hemolytic anemia that has material basis in homozygous or compound heterozygous mutation in the AK1 gene on chromosome 9q34.
Identifier: DOID:0051004
Synonyms: ADENYLATE KINASE DEFICIENCY; CNSHA3; Hemolytic Anemia due to Adenylate Kinase Deficiency
Parent terms: is a autosomal recessive disease; is a congenital nonspherocytic hemolytic anemia
Evidence codes: IEA electronic annotation

Associated genes (2):
- ak1.L (adenylate kinase 1 L homeolog): implicated via orthology, IEA based on AK1 (Hsa)
- ak1.S (adenylate kinase 1 S homeolog): implicated via orthology, IEA based on AK1 (Hsa)
